Organism: Danio rerio
Source: Alliance of Genome Resources disease annotations
Evidence codes: IEA electronic annotation

Associated genes (2):
- zeb2a (zinc finger E-box binding homeobox 2a): implicated via orthology, IEA based on ZEB2 (Hsa), Zeb2 (Mmu)
- zeb2b (zinc finger E-box binding homeobox 2b): implicated via orthology, IEA based on ZEB2 (Hsa), Zeb2 (Mmu)

Disease: Mowat-Wilson syndrome
A syndrome characterized by distinctive facial features, intellectual disability, delayed development, Hirschsprung disease and has material basis in de novo heterozygous mutation in the ZEB2 gene on chromosome 2q22.
Identifier: DOID:0060485
Synonyms: Hirschsprung disease mental retardation syndrome; microcephaly, mental retardation, and distinct facial featrues, with or without Hirschprung disease; microcephaly, mental retardation, and distinct facial features, with or without Hirschsprung disease; MOWS; ZEB2-RELATED CONDITION
Parent terms: is a autosomal dominant disease; is a Hirschsprung's disease; is a intellectual disability; is a microcephaly; is a syndrome; is a Facies
